Gene set: PMC3271045 F4
Species: Homo sapiens
Database: Enrichr library PFOCR Pathways 2023
Study: PMC3271045
Set type: genes read from a pathway figure of a published paper
Resource: https://pfocr.wikipathways.org/

Genes (10):
- BDNF (brain derived neurotrophic factor)
- CARTPT (CART prepropeptide)
- CCN2 (cellular communication network factor 2)
- DHCR24 (24-dehydrocholesterol reductase)
- DRD2 (dopamine receptor D2)
- GRM1 (glutamate metabotropic receptor 1)
- MEF2C (myocyte enhancer factor 2C)
- SYN2 (synapsin II)
- TGM2 (transglutaminase 2)
- TTR (transthyretin)
